SCFD2 (Homo sapiens): relations recorded in curated interaction databases

SCFD2 interacts with BET1 (BioGRID) [PMID 33961781]; BNIP1 (IntAct/BioGRID) [PMID 28514442, 33961781]; C19orf25 (IntAct/BioGRID) [PMID 28514442, 33961781]; C3orf52 (BioGRID) [PMID 33961781]; CFTR (IntAct) [PMID 36012204]; DDX39A (BioGRID) [PMID 32393512]; DNAJC1 (BioGRID) [PMID 33957083]; DNAJC25 (BioGRID) [PMID 33957083]; FKBP8 (BioGRID) [PMID 32877691]; GRK2 (BioGRID) [PMID 33961781]; GYPA (BioGRID) [PMID 33961781]; HS2ST1 (BioGRID) [PMID 33961781]; HSCB (IntAct/BioGRID) [PMID 28380382]; KBTBD7 (BioGRID) [PMID 33961781]; NAPA (IntAct/BioGRID) [PMID 30833792, 33961781]; NAPG (IntAct/BioGRID) [PMID 26186194, 28514442, 33961781]; NBAS (IntAct/BioGRID) [PMID 28514442, 33961781]; NR3C1 (BioGRID) [PMID 31182584]; OTULINL (BioGRID) [PMID 31056421]; PLEKHA4 (BioGRID) [PMID 31091453]; RAB7A (BioGRID) [PMID 34432599]; RINT1 (IntAct/BioGRID) [PMID 28514442, 33961781]; SCFD1 (BioGRID) [PMID 33961781, 35271311]; SEC22B (IntAct/BioGRID) [PMID 28514442, 33961781]; SIRT2 (IntAct/BioGRID) [PMID 26186194, 28514442, 33961781].
SCFD2 interacts with STX12 (IntAct/BioGRID) [PMID 26186194, 28514442, 33961781]; STX18 (IntAct/BioGRID) [PMID 28514442, 33961781, 35271311]; TIPARP (BioGRID) [PMID 35439318]; TRIM67 (BioGRID) [PMID 36215168]; TTYH1 (BioGRID) [PMID 33961781]; TYW3 (BioGRID) [PMID 33961781]; USE1 (IntAct/BioGRID) [PMID 26186194, 28514442, 33961781]; VAMP4 (IntAct/BioGRID) [PMID 28514442, 33961781]; VAMP5 (BioGRID) [PMID 33961781]; VIRMA (BioGRID) [PMID 29507755]; ZRANB1 (BioGRID) [PMID 35944360]; ZW10 (IntAct/BioGRID) [PMID 28514442, 33961781].